Organism: Sus scrofa
Source: Gene Ontology annotations
Aspect: biological process
Evidence codes: IEA electronic annotation

Genes annotated directly: involved in, IEA (14):
LAPTM5, NR1H4, PTPRC, CD34, TBX21, HOMER2, VSIG4, TNFAIP3, HAVCR2, FOXP3, KAT5, GPR174, HOMER3, GBP1

GO term: negative regulation of interleukin-2 production
Any process that stops, prevents, or reduces the frequency, rate, or extent of interleukin-2 production.
Identifier: GO:0032703
Synonyms: down regulation of interleukin-2 production; down-regulation of interleukin-2 production; downregulation of interleukin-2 production; negative regulation of IL-2 production
Parent terms: is a negative regulation of cytokine production; is a regulation of interleukin-2 production
Regulates: negatively regulates interleukin-2 production
